# histone H3 reader activity

Organism: Schizosaccharomyces pombe
Source: Gene Ontology annotations
Aspect: molecular function
Evidence codes: EXP inferred from experiment

A histone reader that specifically binds either to an unmodified histone H3 or a form modified by a post-translational modification on a specific residue. The most common PTMs on histones are methylation, acetylation and phosphorylation.

Genes annotated directly (1):
- clr4 (histone lysine H3-K9 methyltransferase (Suv39) Clr4): enables, EXP (has input PR:000050217; part of pericentric heterochromatin formation) PMID:34524082; EXP (has input PR:000050218; part of pericentric heterochromatin formation) PMID:34524082; EXP (has input PR:000050220; part of pericentric heterochromatin formation) PMID:34524082

Further genes annotated to more specific terms (7):
- swi6 (heterochromatin (HP1) family chromodomain protein Swi6)
- set3 (putative histone H3 lysine methyltransferase Set3)
- png1 (chromatin modification-related protein)
- chp2 (heterochromatin (HP1) family chromodomain protein Chp2)
- sgf29 (SAGA complex subunit Sgf29)
- png2 (chromatin modification family protein Png2)
- chp1 (heterochromatin (HP1) family chromodomain protein Chp1)

Identifier: GO:0140006
Parent terms: is a histone reader activity
Child terms with annotated genes: histone H3K9me2/3 reader activity (5); histone H3K4me3 reader activity (3)
